Curated Gene Ontology annotations of one organism
Evidence codes: EXP inferred from experiment; IDA direct assay; ISS sequence or structural similarity

Mo-molybdopterin cofactor biosynthetic process (biological process, GO:0006777)
- cnxH (Molybdopterin synthase catalytic subunit): involved in, ISS

calcium import into the mitochondrion (biological process, GO:0036444)
- mcu (Calcium uniporter protein, mitochondrial): involved in, IDA PMID:29995855

carbon catabolite repression of transcription (biological process, GO:0045013)
- creB (Probable ubiquitin carboxyl-terminal hydrolase creB): involved in, ISS
- NFIA_053480 (RFX-type winged-helix domain-containing protein): involved in, ISS

eukaryotic translation initiation factor 2 complex assembly (biological process, GO:1905143)
- cdc123 (Translation initiation factor eIF2 assembly protein): involved in, ISS

iron-sulfur cluster assembly (biological process, GO:0016226)
- NAR1 (Cytosolic Fe-S cluster assembly factor NAR1): involved in, ISS

pectin catabolic process (biological process, GO:0045490)
- pgaX (Probable exopolygalacturonase X): involved in, ISS
- pgxC (Probable exopolygalacturonase C): involved in, ISS
- pgaD (Probable endopolygalacturonase D): involved in, ISS
- pgaB (Probable endopolygalacturonase B): involved in, ISS
- plyA (Probable pectate lyase A): involved in, ISS
- pelA (Probable pectin lyase A): involved in, ISS
- galA (Probable arabinogalactan endo-beta-1,4-galactanase A): involved in, ISS
- pgxB (Probable exopolygalacturonase B): involved in, ISS
- pelF (Probable pectin lyase F): involved in, ISS
- rhgB (Probable rhamnogalacturonase B): involved in, ISS
- NFIA_008150 (Probable endopolygalacturonase NFIA_008150): involved in, ISS
- pgaA (Probable endopolygalacturonase A): involved in, ISS

peptide catabolic process (biological process, GO:0043171)
- NFIA_083260 (Leucine aminopeptidase 2): involved in, ISS

positive regulation of DNA-templated transcription (biological process, GO:0045893)
- xlnR (Xylanolytic transcriptional activator xlnR): involved in, ISS

protein histidyl modification to diphthamide (biological process, GO:0017183)
- cbr1 (NADH-cytochrome b5 reductase 1): involved in, ISS

protein homotetramerization (biological process, GO:0051289)
- mcu: involved in, IDA PMID:29995855

protein maturation (biological process, GO:0051604)
- yae1 (Protein yae1): involved in, ISS

protein transport to vacuole involved in ubiquitin-dependent protein catabolic process via the multivesicular body sorting pathway (biological process, GO:0043328)
- hulA (Probable E3 ubiquitin-protein ligase hulA): involved in, ISS

protein ubiquitination (biological process, GO:0016567)
- hulA: involved in, ISS

rRNA processing (biological process, GO:0006364)
- grc3 (Polynucleotide 5'-hydroxyl-kinase grc3): involved in, ISS

regulation of protein ubiquitination (biological process, GO:0031396)
- creD (Probable HECT-type ubiquitin ligase-interacting protein creD): involved in, ISS

response to unfolded protein (biological process, GO:0006986)
- NFIA_081390 (Endoplasmic reticulum chaperone BiP): involved in, ISS PMID:9370263

tRNA thio-modification (biological process, GO:0034227)
- ncs2 (Cytoplasmic tRNA 2-thiolation protein 2): involved in, ISS

tRNA wobble base 5-methoxycarbonylmethyl-2-thiouridinylation (biological process, GO:0002926)
- cbr1: involved in, ISS

tRNA wobble uridine modification (biological process, GO:0002098)
- ncs2: involved in, ISS

ubiquitin-dependent protein catabolic process (biological process, GO:0006511)
- creB: involved in, ISS

xylan catabolic process (biological process, GO:0045493)
- xlnB (Probable endo-1,4-beta-xylanase B): involved in, ISS
- xlnA (Probable endo-1,4-beta-xylanase A): involved in, ISS
- xlnR: involved in, ISS
- xlnC (Probable endo-1,4-beta-xylanase C): involved in, ISS

Golgi membrane (cellular component, GO:0000139)
- atg9 (Autophagy-related protein 9): located in, ISS

cytoplasm (cellular component, GO:0005737)
- atg26 (Sterol 3-beta-glucosyltransferase): located in, ISS
- atg1 (Serine/threonine-protein kinase atg1): located in, ISS
- yae1: located in, ISS
- hulA: located in, ISS
- cdc123: located in, ISS
- dus3 (tRNA-dihydrouridine(47) synthase [NAD(P)(+)]): located in, ISS
- iml2 (Inclusion body clearance protein iml2): located in, ISS
- sfh5 (Phosphatidylinositol transfer protein sfh5): located in, ISS
- NFIA_083260: located in, ISS

cytoplasmic vesicle membrane (cellular component, GO:0030659)
- atg9: located in, ISS

cytosol (cellular component, GO:0005829)
- ncs2: located in, ISS

endoplasmic reticulum membrane (cellular component, GO:0005789)
- alg3 (Dol-P-Man:Man(5)GlcNAc(2)-PP-Dol alpha-1,3-mannosyltransferase): located in, ISS
- sfh5: located in, ISS
- atg9: located in, ISS
- sec11 (Signal peptidase complex catalytic subunit sec11): located in, ISS
- atg2 (Autophagy-related protein 2): located in, ISS

extracellular region (cellular component, GO:0005576)
- xlnB: located in, ISS
- NFIA_030250 (Probable cutinase 3): located in, ISS
- pgaX: located in, ISS
- pgxC: located in, ISS
- nfap2 (Antifungal protein 2): located in, EXP PMID:27637945
- pgaD: located in, ISS
- pgaB: located in, ISS
- NFIA_102190 (Probable cutinase 2): located in, ISS
- plyA: located in, ISS
- pepA (Aspergillopepsin-1): located in, ISS
- eglD (AA9 family lytic polysaccharide monooxygenase A): located in, ISS
- galA: located in, ISS
- pgxB: located in, ISS
- NFIA_084890 (Probable cutinase 1): located in, ISS
- ecm14 (Inactive metallocarboxypeptidase ecm14): located in, ISS
- NFIA_008150: located in, ISS
- xlnC: located in, ISS
- pgaA: located in, ISS

mitochondrial inner membrane (cellular component, GO:0005743)
- mcu: is active in, IDA PMID:29995855

mitochondrial matrix (cellular component, GO:0005759)
- cpa1 (Carbamoyl phosphate synthase arginine-specific small chain): located in, ISS
- caf17 (Iron-sulfur cluster assembly factor IBA57 homolog, mitochondrial): located in, ISS

mitochondrial outer membrane (cellular component, GO:0005741)
- cbr1: located in, ISS

molybdopterin synthase complex (cellular component, GO:1990140)
- cnxH: part of, ISS

nucleus (cellular component, GO:0005634)
- ipi1 (Pre-rRNA-processing protein ipi1): located in, ISS
- yae1: located in, ISS
- chl1 (ATP-dependent DNA helicase chl1): located in, ISS
- mph1 (ATP-dependent DNA helicase mph1): located in, ISS
- dus3: located in, ISS
- iml2: located in, ISS
- NFIA_083260: located in, ISS

phagophore assembly site membrane (cellular component, GO:0034045)
- atg26: located in, ISS
- atg1: located in, ISS
- atg9: located in, ISS
- atg2: located in, ISS

vacuolar membrane (cellular component, GO:0005774)
- vma7 (V-type proton ATPase subunit F): located in, ISS
- NFIA_018760 (Vacuolar membrane protease): located in, ISS
- atg8 (Autophagy-related protein 8): located in, ISS

vacuolar proton-transporting V-type ATPase, V1 domain (cellular component, GO:0000221)
- vma7: part of, ISS

vacuole (cellular component, GO:0005773)
- ecm14: located in, ISS

3'-5' DNA helicase activity (molecular function, GO:0043138)
- mph1: enables, ISS

5'-3' DNA helicase activity (molecular function, GO:0043139)
- chl1: enables, ISS

ATP binding (molecular function, GO:0005524)
- cdc123: enables, ISS

ATP hydrolysis activity (molecular function, GO:0016887)
- chl1: enables, ISS
- mph1: enables, ISS
- rrp3 (ATP-dependent rRNA helicase rrp3): enables, ISS
- spb4 (ATP-dependent rRNA helicase spb4): enables, ISS
- ino80 (Chromatin-remodeling ATPase INO80): enables, ISS

NADH dehydrogenase activity (molecular function, GO:0003954)
- cbr1: enables, ISS

aminopeptidase activity (molecular function, GO:0004177)
- NFIA_083260: enables, ISS

arabinogalactan endo-1,4-beta-galactosidase activity (molecular function, GO:0031218)
- galA: enables, ISS

calcium channel activity (molecular function, GO:0005262)
- mcu: enables, IDA PMID:29995855

carbamoyl-phosphate synthase (glutamine-hydrolyzing) activity (molecular function, GO:0004088)
- cpa1: enables, ISS

cutinase activity (molecular function, GO:0050525)
- NFIA_030250: enables, ISS
- NFIA_102190: enables, ISS
- NFIA_084890: enables, ISS

cysteine-type deubiquitinase activity (molecular function, GO:0004843)
- creB: enables, ISS

cytochrome-b5 reductase activity, acting on NAD(P)H (molecular function, GO:0004128)
- cbr1: enables, ISS

cytochrome-b5 reductase activity, acting on NADH (molecular function, GO:0090524)
- cbr1: enables, ISS

dol-P-Man:Man(5)GlcNAc(2)-PP-Dol alpha-1,3-mannosyltransferase activity (molecular function, GO:0052925)
- alg3: enables, ISS

endo-1,4-beta-xylanase activity (molecular function, GO:0031176)
- xlnB: enables, ISS
- xlnA: enables, ISS
- xlnC: enables, ISS

epoxide hydrolase activity (molecular function, GO:0004301)
- NFIA_083260: enables, ISS

feruloyl esterase activity (molecular function, GO:0030600)
- faeB-1 (Probable feruloyl esterase B-1): enables, ISS
- faeB-2 (Probable feruloyl esterase B-2): enables, ISS

geranylfarnesyl diphosphate synthase activity (molecular function, GO:0044687)
- NfSS (Sesterfisherol synthase): enables, EXP PMID:26332841

geranylgeranyl diphosphate synthase activity (molecular function, GO:0004311)
- NfSS: enables, EXP PMID:26332841

glucan exo-1,3-beta-glucosidase activity (molecular function, GO:0004338)
- exgA (Probable glucan 1,3-beta-glucosidase A): enables, ISS
- exgD (Probable glucan 1,3-beta-glucosidase D): enables, ISS

glutaminase activity (molecular function, GO:0004359)
- cpa1: enables, ISS

iron-sulfur cluster binding (molecular function, GO:0051536)
- NAR1: enables, ISS

mRNA dihydrouridine synthase activity (molecular function, GO:0106414)
- dus3: enables, ISS

magnesium ion binding (molecular function, GO:0000287)
- cdc123: enables, ISS

mannosyl-oligosaccharide 1,2-alpha-mannosidase activity (molecular function, GO:0004571)
- mns1B (Probable mannosyl-oligosaccharide alpha-1,2-mannosidase 1B): enables, ISS

metallocarboxypeptidase activity (molecular function, GO:0004181)
- ecm14: NOT enables, ISS

molybdopterin synthase activity (molecular function, GO:0030366)
- cnxH: contributes to, ISS

pectate lyase activity (molecular function, GO:0030570)
- plyA: enables, ISS

pectin lyase activity (molecular function, GO:0047490)
- pelA: enables, ISS
- pelF: enables, ISS

polygalacturonase activity (molecular function, GO:0004650)
- pgaX: enables, ISS
- pgxC: enables, ISS
- pgaD: enables, ISS
- pgaB: enables, ISS
- pgxB: enables, ISS
- NFIA_008150: enables, ISS
- pgaA: enables, ISS

polynucleotide 5'-hydroxyl-kinase activity (molecular function, GO:0051731)
- grc3: enables, ISS

protein folding chaperone (molecular function, GO:0044183)
- cdc123: enables, ISS

protein serine kinase activity (molecular function, GO:0106310)
- atg1: enables, ISS
- hog1 (Mitogen-activated protein kinase hog1): enables, ISS

rhamnogalacturonan alpha-L-rhamnopyranosyl-(1->4)-alpha-D-galactopyranosyluronide lyase activity (molecular function, GO:0046576)
- rhgB: enables, ISS

signal peptidase activity (molecular function, GO:0009003)
- sec11: enables, ISS

sterol 3-beta-glucosyltransferase activity (molecular function, GO:0016906)
- atg26: enables, ISS

ubiquitin-protein transferase activity (molecular function, GO:0004842)
- hulA: enables, ISS

zinc ion binding (molecular function, GO:0008270)
- NFIA_083260: enables, ISS

Organism: Aspergillus fischeri NRRL 181
